Disease: Tremor of hands
Species: Homo sapiens
Database: DisGeNET, all sources
UMLS: C0239842
Class: Sign or Symptom

Score 0.1 to 0.3 (29):
ADRA2B, ATP7B, CSF1R, CTNND2, DRD3, FGF14, GCK, MARS1, PDK3, SMN1, SMN2, STXBP1, TAF1, CNTN2, TSHR, MFN2, ABCB6, STUB1, NOP56, ERLIN2, MORC2, ZFYVE26, RAB3GAP2, ZFR, PCDH19,
ANO3, SPG11, C19orf12, SAMD12

Score below 0.1, mostly text-mined (2):
- SAMD12 (sterile alpha motif domain containing 12)
- TMTC1 (transmembrane O-mannosyltransferase targeting cadherins 1)
